# PMC6143622-41418 2018 63 MOESM20 ESM.xlsx-Sheet1-Supplementary Table S4 miRNAs That Target The JNK MAPK Signaling Pathway MAPK8

Organism: Homo sapiens
Source: Enrichr library Rummagene kinases
Set type: gene sets mined from supplementary tables of open-access papers
Resource: https://rummagene.com/

Genes (10):
JUN, MAP2K4, MAP2K7, MAP3K1, MAP3K2, MAP4K3, MAP4K4, MAPKBP1, NFAT5, NFATC3

Study: PMC6143622
